Organism: Homo sapiens
Source: miEAA, GO Annotations indirect mature

microRNAs (60):
hsa-miR-1-3p, hsa-miR-7151-3p, hsa-miR-128-3p, hsa-miR-6778-3p, hsa-miR-331-5p, hsa-miR-1227-3p, hsa-miR-8060, hsa-miR-6830-5p, hsa-miR-203a-3p, hsa-miR-6814-5p, hsa-miR-4790-3p, hsa-miR-561-5p, hsa-miR-200c-3p, hsa-miR-3159, hsa-miR-8080, hsa-miR-6887-3p, hsa-miR-4761-5p, hsa-miR-498-5p, hsa-miR-6861-5p, hsa-miR-636, hsa-miR-4314, hsa-miR-4720-3p, hsa-miR-200b-3p, hsa-miR-210-3p, hsa-miR-30b-5p,
hsa-miR-138-5p, hsa-miR-150-5p, hsa-miR-4678, hsa-miR-100-5p, hsa-miR-4791, hsa-miR-3618, hsa-miR-4502, hsa-miR-6504-3p, hsa-miR-3201, hsa-miR-4738-3p, hsa-miR-223-3p, hsa-miR-218-5p, hsa-miR-18a-5p, hsa-miR-4735-3p, hsa-miR-10a-5p, hsa-miR-24-3p, hsa-miR-8084, hsa-miR-7151-5p, hsa-miR-7154-5p, hsa-miR-6796-3p, hsa-miR-4438, hsa-miR-4804-3p, hsa-miR-429, hsa-miR-99a-5p, hsa-miR-455-5p,
hsa-miR-6776-5p, hsa-miR-1283, hsa-miR-4517, hsa-miR-6795-3p, hsa-miR-148b-3p, hsa-miR-5189-3p, hsa-miR-619-5p, hsa-miR-335-5p, hsa-miR-6826-3p, hsa-miR-18b-5p

microRNA set: regulation of behavior (GO:0050795)
